L-methionine-(S)-S-oxide reductase activity (GO:0036456)
Homo sapiens, miEAA, GO Annotations indirect mature

microRNAs (1):
hsa-miR-124-3p
